MP_DECREASED_CARBON_DIOXIDE_PRODUCTION
Mus musculus, MSigDB 2026.2.Mm, Mammalian Phenotype Ontology

reduction in the rate at which carbon dioxide leaves the blood and enters the alveolar gas

Exact source: MP:0008964

Members (21):
- Bscl2 (BSCL2 lipid droplet biogenesis associated, seipin)
- Ceacam2 (CEA cell adhesion molecule 2)
- Ces1g (carboxylesterase 1G)
- Cox7a2l (cytochrome c oxidase subunit 7A2 like)
- Cspg4 (chondroitin sulfate proteoglycan 4)
- Foxo1 (forkhead box O1)
- Fto (FTO alpha-ketoglutarate dependent dioxygenase)
- Gcgr (glucagon receptor)
- Gm26330 (predicted gene, 26330)
- Gyg1 (glycogenin 1)
- Immt (inner membrane protein, mitochondrial)
- Lepr (leptin receptor)
- Ncoa3 (nuclear receptor coactivator 3)
- Ncor2 (nuclear receptor co-repressor 2)
- Neu2 (neuraminidase 2)
- Oma1 (OMA1 zinc metallopeptidase)
- Pitrm1 (pitrilysin metallepetidase 1)
- Ppa1 (pyrophosphatase (inorganic) 1)
- Selenov (selenoprotein V)
- Serpina3c (serine (or cysteine) peptidase inhibitor, clade A, member 3C)
- Sirt3 (sirtuin 3)
